Disease: PSPH deficiency
Species: Saccharomyces cerevisiae S288C
Database: Alliance of Genome Resources disease annotations
Description: A serine deficiency that has material basis in deficiency of phosphoserine phosphatase impeding the synthesis of L-serine.
Identifier: DOID:0050724
Synonyms: DEFICIENCY OF PHOSPHOSERINE PHOSPHATASE; phosphoserine phosphatase deficiency; PSPHD; PSPH-RELATED CONDITION
Parent terms: is a serine deficiency; is a Growth Disorders; is a Psychomotor Disorders
Evidence codes: IEA electronic annotation

Associated genes (1):
- SER2 (phosphoserine phosphatase): implicated via orthology, IEA based on PSPH (Hsa)
